Organism: Homo sapiens
Source: Enrichr library Rummagene transcription factors
Set type: gene sets mined from supplementary tables of open-access papers
Resource: https://rummagene.com/

Genes (29):
RAP1GAP2, ADK, DOCK9, SLC2A13, PIP5K1B, AJAP1, GABRA5, FAT1, ST6GALNAC3, SMARCA2, CDH12, EFTUD2, NR4A3, LRIG1, GPC3, SYNPR, DEPTOR, CDH13, B3GALT5, ALOXE3, KLHL14, CRTAC1, PLPP3, CDC42EP3, TUT1,
MTUS2, MAP2K6, DAPK1, PTPRD

Set: PMC6938365-pone.0226733.s020.txt--POU5F1 POU5F1
Study: PMC6938365
